Zinc finger, ZZ-type
Homo sapiens, Harmonizome dataset InterPro Predicted Protein Domain Annotations

Link: https://www.ebi.ac.uk/interpro/entry/IPR000433
Set type: protein domain
Association: protein-protein domain associations by sequence similarity to domain signatures
Measurement: association by computational motif search

Genes (19):
- DMD (dystrophin)
- MIB1 (MIB E3 ubiquitin protein ligase 1)
- KCMF1 (potassium channel modulatory factor 1)
- NBR1 (NBR1 autophagy cargo receptor)
- DTNB (dystrobrevin beta)
- ZSWIM2 (zinc finger SWIM-type containing 2)
- UTRN (utrophin)
- TADA2B (transcriptional adaptor 2B)
- ZZEF1 (zinc finger ZZ-type and EF-hand domain containing 1)
- ZZZ3 (zinc finger ZZ-type containing 3)
- MIB2 (MIB E3 ubiquitin protein ligase 2)
- CREBBP (CREB binding lysine acetyltransferase)
- DYTN (dystrotelin)
- DTNA (dystrobrevin alpha)
- HERC2 (HECT and RLD domain containing E3 ubiquitin protein ligase 2)
- TADA2A (transcriptional adaptor 2A)
- DRP2 (dystrophin related protein 2)
- EP300 (EP300 lysine acetyltransferase)
- SQSTM1 (sequestosome 1)
